Gene list: AZINTUXIZUMAB VEDOTIN
Species: Homo sapiens
Database: Harmonizome dataset DGIdb Drug Targets 2026
Link: https://dgidb.org/results?searchType=drug&searchTerms=AZINTUXIZUMAB VEDOTIN
Set type: drug
Association: protein-drug associations by data aggregation and curation
Measurement: association by data aggregation

Genes (16):
- SLAMF7 (SLAM family member 7)
- TUBA1C (tubulin alpha 1c)
- TUBB2B (tubulin beta 2B class IIb)
- TUBA3E (tubulin alpha 3e)
- TUBA3C (tubulin alpha 3c)
- TUBB4A (tubulin beta 4A class IVa)
- TUBA4A (tubulin alpha 4a)
- TUBB3 (tubulin beta 3 class III)
- TUBB6 (tubulin beta 6 class V)
- TUBB8 (tubulin beta 8 class VIII)
- TUBA1B (tubulin alpha 1b)
- TUBA1A (tubulin alpha 1a)
- TUBB4B (tubulin beta 4B class IVb)
- TUBB2A (tubulin beta 2A class IIa)
- TUBB1 (tubulin beta 1 class VI)
- TUBB (tubulin beta class I)
